Organism: Xenopus laevis
Source: Alliance of Genome Resources disease annotations
Evidence codes: IEA electronic annotation

Associated genes (4):
- bscl2.L: implicated via orthology, IEA based on BSCL2 (Hsa)
- bscl2.S: implicated via orthology, IEA based on BSCL2 (Hsa)
- srebf1.L (sterol regulatory element binding transcription factor 1 L homeolog): implicated via orthology, IEA based on SREBF1 (Hsa)
- srebf1.S (sterol regulatory element binding transcription factor 1 S homeolog): implicated via orthology, IEA based on SREBF1 (Hsa)

Disease: congenital generalized lipodystrophy type 2
A congenital generalized lipodystrophy that has material basis in an autosomal recessive mutation of BSCL2 on chromosome 11q12.3.
Identifier: DOID:0111136
Synonyms: Berardinelli-Seip congenital lipodystrophy type 2; Berardinelli-Seip syndrome; Berardinelli-Seip syndrome type 2; Brunzell syndrome BSCL2-related; CGL2; total lipodystrophy and acromegaloid gigantism
Parent terms: is a congenital generalized lipodystrophy
